ZIC3 (Homo sapiens): relations recorded in curated interaction databases

ZIC3 interacts with ATF2 (BIND) [PMID 15546613]; CCL22 (IntAct) [PMID 33179750]; CCL24 (IntAct) [PMID 33179750]; CCL3L1 (IntAct) [PMID 33179750]; CCL3L3 (IntAct) [PMID 33179750]; CCL4 (IntAct) [PMID 33179750]; CCL4L1 (IntAct) [PMID 33179750]; CCL4L2 (IntAct) [PMID 33179750]; CSF2 (IntAct) [PMID 33179750]; CTCF (BIND) [PMID 15669143]; CTNNB1 (IntAct/BioGRID) [PMID 25402006]; CXCL5 (IntAct) [PMID 33179750]; DBN1 (IntAct/BioGRID) [PMID 35140242]; E2F1 (BIND) [PMID 11799066, 11799067]; E2F2 (BIND) [PMID 11799066]; E2F3 (BIND) [PMID 11799066]; E2F4 (BIND) [PMID 11799066, 11799067, 15525513, 15782160]; FHL1 (IntAct/BioGRID) [PMID 35140242]; FLOT2 (IntAct/BioGRID) [PMID 35140242]; GLI3 (BioGRID/HPRD) [PMID 11238441, 17764085]; H3-3A (BIND) [PMID 15669143]; H3-3B (BIND) [PMID 15669143]; IL18 (IntAct) [PMID 33179750]; IL23A (IntAct) [PMID 33179750]; IL3 (IntAct) [PMID 33179750].
ZIC3 interacts with IL31 (IntAct) [PMID 33179750]; IL33 (IntAct) [PMID 33179750]; IL36B (IntAct) [PMID 33179750]; IL37 (IntAct) [PMID 33179750]; JUN (BIND) [PMID 15546613]; MESP1 (BioGRID) [PMID 36413948]; MYH10 (IntAct/BioGRID) [PMID 35140242]; MYH14 (IntAct/BioGRID) [PMID 35140242]; MYO1B (IntAct/BioGRID) [PMID 35140242]; MYO1C (IntAct/BioGRID) [PMID 35140242]; MYO1D (IntAct/BioGRID) [PMID 35140242]; MYO6 (IntAct/BioGRID) [PMID 35140242]; NANOG (BioGRID) [PMID 26687479]; POLR2A (BIND) [PMID 15899964]; POU5F1 (BioGRID) [PMID 26687479]; RBL1 (BIND) [PMID 11799066]; RBL2 (BIND) [PMID 11799066, 15525513]; RBM33 (IntAct/BioGRID) [PMID 35140242]; RNF4 (BioGRID) [PMID 29180619]; SRF (BioGRID) [PMID 17468179]; SSBP1 (IntAct/BioGRID) [PMID 35140242]; TAF1 (BIND) [PMID 15899964]; TP53 (IntAct/BioGRID) [PMID 25402006]; TPM1 (IntAct/BioGRID) [PMID 35140242]; TPM3 (IntAct/BioGRID) [PMID 35140242].
ZIC3 interacts with TPM4 (IntAct/BioGRID) [PMID 35140242]; TWIST1 (IntAct/BioGRID) [PMID 25402006]; UBASH3A (IntAct) [PMID 35914814]; XCL2 (IntAct) [PMID 33179750].